Structure: Z1.aa
Species: Caenorhabditis elegans
Database: Alliance of Genome Resources curated wild-type expression
Description: cell, anterior descendent of Z1.a.
Identifier: WBbt:0007026
Parent terms: is a post-embryonic cell

Genes expressed here (3):
- cki-1 (Cyclin-dependent kinase inhibitor 1): (Nematoda Life Stage, in situ reporter) PMID:17476329
- cye-1 (G1/S-specific cyclin-E): (Nematoda Life Stage, in situ reporter) PMID:17476329
- sys-1 (Beta-catenin homolog sys-1): (Nematoda Life Stage, in situ reporter) PMID:17296929
